# peroxiredoxin activity

Organism: Sus scrofa
Source: Gene Ontology annotations
Aspect: molecular function
Evidence codes: IEA electronic annotation

Catalysis of the reaction: [protein]-dithol + ROOH = [protein]-disulfide + H2O + ROH.

Genes annotated directly: enables, IEA (6):
- PRDX2 (peroxiredoxin 2)
- PRDX4 (peroxiredoxin 4)
- PRDX3 (peroxiredoxin 3)
- PRDX6 (peroxiredoxin 6)
- PRDX1 (peroxiredoxin 1)
- A0A8W4F7Q6

Further genes annotated to more specific terms (1):
PRDX5

Identifier: GO:0051920
Synonyms: PRDX activity; Prx activity
Parent terms: is a peroxidase activity
Child terms with annotated genes: thioredoxin-dependent peroxiredoxin activity (6)
